regulation of sister chromatid segregation
Macaca mulatta, Gene Ontology annotations

Any process that modulates the frequency, rate or extent of sister chromatid segregation.

Identifier: GO:0033045
Parent terms: is a regulation of chromosome organization; is a regulation of chromosome segregation
Regulates: regulates sister chromatid segregation
Child terms with annotated genes: negative regulation of sister chromatid segregation (23); regulation of mitotic sister chromatid segregation (45); metaphase/anaphase transition of cell cycle (5); regulation of metaphase/anaphase transition of cell cycle (58)
Aspect: biological process
Evidence codes: IBA biological aspect of ancestor; IEA electronic annotation

Genes annotated directly (2):
- RMI2 (RecQ mediated genome instability 2): involved in, IBA; IEA
- BUB1B (BUB1 mitotic checkpoint serine/threonine kinase B): involved in, IEA

Further genes annotated to more specific terms (68):
- CDC16 (cell division cycle 16)
- NEK6 (NIMA related kinase 6)
- SKA1 (spindle and kinetochore associated complex subunit 1)
- MAD1L1 (mitotic arrest deficient 1 like 1)
- TTK (TTK protein kinase)
- PRAP1 (proline rich acidic protein 1)
- ANAPC1 (anaphase promoting complex subunit 1)
- CDK1 (cyclin dependent kinase 1)
- HNRNPU (heterogeneous nuclear ribonucleoprotein U)
- SKA3 (spindle and kinetochore associated complex subunit 3)
- F7EBI3
- MAD2L1BP (MAD2L1 binding protein)
- TRIP13 (thyroid hormone receptor interactor 13)
- ANAPC4 (anaphase promoting complex subunit 4)
- BECN1 (beclin 1)
- LCMT1 (leucine carboxyl methyltransferase 1)
- FBXO5 (F-box protein 5)
- AURKB (aurora kinase B)
- MAD2L1 (mitotic arrest deficient 2 like 1)
- CDC20 (cell division cycle 20)
- IK (IK cytokine)
- KAT5 (lysine acetyltransferase 5)
- ZW10 (zw10 kinetochore protein)
- ANAPC5 (anaphase promoting complex subunit 5)
- KAT2B (lysine acetyltransferase 2B)
- ANAPC7 (anaphase promoting complex subunit 7)
- NSMCE2 (NSE2 (MMS21) homolog, SMC5-SMC6 complex SUMO ligase)
- A0A1D5QZV0
- CDC6 (cell division cycle 6)
- DYNC1LI1 (dynein cytoplasmic 1 light intermediate chain 1)
- NUMA1 (nuclear mitotic apparatus protein 1)
- HECW2 (HECT, C2 and WW domain containing E3 ubiquitin protein ligase 2)
- RAD21 (RAD21 cohesin complex component)
- BUB1 (BUB1 mitotic checkpoint serine/threonine kinase)
- TPR (translocated promoter region, nuclear basket protein)
- BUB3 (BUB3 mitotic checkpoint protein)
- CDC27 (cell division cycle 27)
- CCNB1 (cyclin B1)
- MAPK15 (mitogen-activated protein kinase 15)
- PRP4K (pre-mRNA processing factor kinase PRP4K)
- ZWILCH (zwilch kinetochore protein)
- RB1 (RB transcriptional corepressor 1)
- HASPIN (histone H3 associated protein kinase)
- CDK5RAP2 (CDK5 regulatory subunit associated protein 2)
- ANAPC11 (anaphase promoting complex subunit 11)
- KNTC1 (kinetochore associated 1)
- LAMTOR1 (late endosomal/lysosomal adaptor, MAPK and MTOR activator 1)
- ATM (ATM serine/threonine kinase)
- ZWINT (ZW10 interacting kinetochore protein)
- CHFR (checkpoint with forkhead and ring finger domains)
- TEX14 (testis expressed 14, intercellular bridge forming factor)
- CENPE (centromere protein E)
- TACC3 (transforming acidic coiled-coil containing protein 3)
- ANAPC15 (anaphase promoting complex subunit 15)
- A0A5F8A153
- UBE2C (ubiquitin conjugating enzyme E2 C)
- ANAPC2 (anaphase promoting complex subunit 2)
- SPDL1 (spindle apparatus coiled-coil protein 1)
- CUL3 (cullin 3)
- USP44 (ubiquitin specific peptidase 44)
- RIOK2 (RIO kinase 2)
- MOS (MOS proto-oncogene, serine/threonine kinase)
- XRCC3 (X-ray repair cross complementing 3)
- CDC23 (cell division cycle 23)
- NDC80 (NDC80 kinetochore complex component)
- ZNF207 (zinc finger protein 207)
- PLK1 (polo like kinase 1)
- GEN1 (GEN1 Holliday junction 5' flap endonuclease)
